Organism: Homo sapiens
Source: DisGeNET, all sources
Class: Disease or Syndrome

Score 0.3 or more (2):
CEBPE, SMARCD2

Score below 0.1, mostly text-mined (9):
LTF, BPI, CEBPA, ELANE, GFI1, HDAC1, HP, MPO, EBP

Disease: Specific granule deficiency
UMLS: C0398593
